Organism: Homo sapiens
Source: DISEASES (Jensen lab), knowledge channel; confidence from 1 to 5

Genes annotated directly (1):
- AUH (AU RNA binding methylglutaconyl-CoA hydratase): confidence 5, MedlinePlus

Term: 3-methylglutaconic aciduria type 1
A 3-methylglutaconic aciduria that has material basis in homozygous or compound heterozygous mutation in the AUH gene on chromosome 9q22.31.
Identifier: DOID:0110002
Synonyms: 3-methylglutaconic aciduria type I; 3-methylglutaconyl-CoA hydratase deficiency; 3MG-CoA hydratase deficiency; AUH-RELATED DISORDER; MGA1; MGA type I
Parent terms: is a autosomal recessive disease; is a 3-methylglutaconic aciduria
